Organism: Homo sapiens
Source: Enrichr library Rummagene signatures
Set type: gene sets mined from supplementary tables of open-access papers
Resource: https://rummagene.com/

Labelled down (836):
NUPR1, DUSP5, XKR9, MCTS1, SUMF2, SLC38A6, SF3A2, HTATIP2, TPST1, COPZ2, ALG12, PRDX4, TMCO1, SNX3, RAB14, IRF2, TMEM120A, LAPTM4A, VPS26B, FDPS, RNF185, NOP10, ABCF1, TP53INP1, TP53,
MTX2, CTSD, NCOA5, PIGQ, BUD31, UQCRHL, COX6A2, DPH3, NOP56, YAF2, NDUFA7, ZDHHC4, DTD2, PCID2, CKS2, STOML2, AP2S1, YIPF4, FUT7, PSMC3IP, SEC61G, AK4, NIFK, PITHD1, SMIM7,
POLR2C, CWC15, RNASEH2C, ISCA2, EIF4A3, FBXO7, BLOC1S6, TOMM40L, NDUFB10, PTRHD1, CDC42, BAG1, KCTD13, MPC2, ARFRP1, ZC3HC1, DDB2, SLC9A7, PON2, TMEM263, TAF9, CIAPIN1, ARPC3, SMIM15, ID1,
LMAN2, NDUFB11, MAP2K6, MRPL42, SNRNP27, TRMT112, ACOT13, MST1, SPCS2, SACK1D, FHIT, TPM2, LYRM4, MRPL52, TOX, GPN3, NOC4L, PGD, HNRNPK, CMTM3, CLPTM1, ACOD1, ATP5PO, APELA, LITAF,
PHC1, HYOU1, AURKA, URI1, RAMP2, LYSMD3, COMMD7, SELENOM, FAM76B, MEIS3P1, BTG1, HERPUD1, DPM2, ETV2, CHCHD10, RRP7BP, HDAC1, CCNYL3, EPHX1, TMX4, SKAP2, UBA5, TCTA, FTSJ3, TMEM39B,
KPNA3, MAP1LC3B, TARDBP, NOLC1, HDDC3, CNEP1R1, ATP5MF, HEATR3, NMRK2, RAB5C, ROMO1, PSPH, CARHSP1, ADD1, NIPA2, PYCARD, MOB1A, ATP5F1EP2, OCIAD1, TRIB3, SNX12, RABGGTB, BYSL, ALG9, MRPL57,
PWP1, RPL36, AIMP1, MRPS6, PEX26, TLCD2, TMED9, SURF6, SCX, TOMM22, ELOF1, HAUS1, ZFAND3, EBP, UTP4, NARS2, IL13RA2, ANAPC16, UFC1, DAB2, SELENOK, DBI, COX10, EMC8, LAMTOR3,
IL21, GATD1, CYB561D2, AKIRIN1, BCL7A, ATIC, SRP54, RCHY1, HEBP2, PSMA3, ARHGDIA, PLIN2, BUB3, TPST2, TMEM229B, TAF12, OSGEP, WDR18, PHF5A, ERI1, MED15, BLOC1S3, ABHD3, RNF44, CHMP2A,
C1QB, PIGB, MST1L, RSRP1, TMEM278, ZFAND6, WDR4, COMMD1, FOXD2, SNRPGP15, PSMD13, MAP1LC3B2, HMGN2, RER1, NCF1B, RAD51AP1, APIP, MED21, RNF111, PARVG, GFER, RGS2, CBX5, SS18L2, ATP5MG,
CBX2, CNOT9, MEN1, LCLAT1, PHAX, C1QC, REL, PDE7A, DDX11, RASGRP3, SNUPN, SLC25A48, NCBP2L, MRPS18B, AP3S2, ALYREF, SSB, TENT4B, TSLIG1, HYPK, CNPY1, UQCRQ, GAR1, CHAC1, COMMD3,
RFESD, ABRACL, ANP32B, NDUFAF1, FBXO45, GALNT6, CD83, GAS6, TRUB2, RRS1, SUDS3, MTA2, MRPL9, MOB3C, VMA21, ARL5C, CCNG2, TOX2, CHIC2, METTL16, DYNLL1, PUS7, FOXD1, ID2, NCF1C,
LSM4, PMPCB, CENPW, DERA, RBM22, RNF121, ZNF503, ATF7IP, GINS2, NOP58, RBFOX2, AMDHD2, FBXL3, MTA3, GEMIN7, FANCL, ORMDL2, VBP1, HK2, UCP3, VPS37A, EXOSC8, TMEM33, SNX5, VPS4B,
HAX1, WDR74, NEDD8, ERRFI1, BET1, TSN, RPA1, WDR76, NPM3, NUP37, FAM174B, URM1, COX11, MRPS2, ARPC2, PLGRKT, MAPK1, UBXN1, RPIA, BLOC1S1, SRSF11, RIDA, CNPY3, RPF2, CYC1,
RBM12, SC5D, UTP23, RNF20, EMC2, GLOD5, TAB3, MRPL48, NAA40, LSM5, H3-5, SMS, DCTN3, RGS4, RABIF, MVP, BTG3, EIF2S2, BAG4, DNAJC8, BLVRB, SEC24C, PAK1IP1, ECH1, GNPDA1,
SLC35F6, COX6C, TXNL4A, ELP5, ATP5F1E, PTPMT1, GET1, HEY2, MOB3A, ZNF395, WDR12, PET100, RFC4, SGK1, CSTF1, NUBPL, ATG12, KTI12, MEIS3, SAP30L, PFKFB3, BLNK, IL10RB, XBP1, RBBP9,
YJU2, NCF1, BRIX1, SERF2, VHL, SPTSSA, NRAS, SDF2L1, RPP14, MEAF6, POLR1F, TIMM10B, EMC7, H1-10, DDX11L8, VPS26C, NRROS, COX7C, PLPP5, KPNA2, PSMC6, OSTC, SERINC2, CHP1, DRG2,
GNG2, NAT9, WDR83, TAF10, OSER1, PIM2, SRPRB, CISD2, MAT2B, BCAS2, MED7, ZNF865, BMP4, POLR2H, LSM1, TIMCC, COPZ1, SPRYD4, CHMP3, NDUFAF2, TXNDC15, DDX49, VPS29, PLEK, MMP9,
TMEM9B, YPEL3, KLF17, CCNYL1, CCDC167, COA5, TRAPPC3, RABAC1, PDIA2, GSTK1, NOL11, ATOSA, SERPINF1, UTP11, PINX1, RAC2, MOB4, BPNT1, G3BP1, RPL7L1, GALE, GPATCH11, ATP5MC1, NUBP1, SELE,
NCF4, MFNG, ZMAT2, MAPK11, NCBP2, IMMP2L, ERO1B, DHX16, TMEM126A, MRPL53, ARL8A, PCYT2, CHP2, TMEM256, DCK, BRK1, RCC1L, RNF24, ORC5, HBP1, SPC24, UCHL3, POLR3H, ERH, NIPSNAP3B,
TMED10, TIMM44, HAUS6, CHRAC1, SLC35B1, PON1, CDKN3, ARL6IP1, ATP6V0B, RNF103-CHMP3, EPC2, IFITM1, SRRM1, HINT2, NAGA, ARSA, CHAF1A, DRAM1, TIMM17A, MFAP4, EXOSC2, POLR1E, CST3, NUDT15, DSCC1,
NUTF2, LRRC15, MIF, LYSMD2, PRDX3, NDUFS6, TIPARP, EXOSC5, CEP20, ATP5PF, CYB5A, TMEM254, MPPED2, CDK2, PTRH2, VAMP8, FAM168B, MRPS21, GEMIN8, HEMK2, HGH1, LBH, RRP7A, HEXIM1, DNAL1,
HSPA14, EEF1AKMT1, PAIP2B, PHB1, WBP2NL, GTF2B, PFDN2, APLN, NPC2, UTP3, CWF19L2, PSMA2, NDUFB4, THY1, NUBP2, EIF4EBP3, TMA7, SDHAF4, ALOX5AP, CHST11, NOP16, HMGA1, TERB1, CTSH, SCAMP3,
POLR1C, DEGS1, DDTL, ISG15, ATP6AP2, IFRD1, PSENEN, SUMO1, TCN2, HSPA5, STX12, PRDX1, LLPH, POLR3C, NUDC, IMP4, MED28, VAMP5, MORF4L1, HIRIP3, DCTN5, PDCD2L, MRPL30, DYNLRB1, TMEM107,
TBC1D22A, PNPO, ORMDL1, NKX2-3, EMC9, TMEM69, HSPE1, MUS81, NXT2, NDUFB2, UBE2E3, HARS1, CFAP20, MRPS33, GCLM, TOMM34, NUDT2, MAGOH, CMTM7, ABCB9, SCAMP2, NAA20, SLC25A43, BDH2, SMNDC1,
AS3MT, PPT2, NAA50, TMEM203, ZNF704, PIN4, EMC4, PBX4, THAP1, CYBA, EXOSC7, DCXR, FIS1, PCGF6, TUBB2B, NOL12, SF3B4, AAGAB, COMMD9, PSMD10, CCNK, GSR, TMA7B, HSPB8, ALG5,
PSMD14, TFG, CHAF1B, SNRPE, RNASEH2A, PSMA1, PLEKHB2, CHKB, PSMA5, NKIRAS2, ARPC1B, NIPSNAP2, BCL2L10, XTBD1, HIGD1A, PPIG, NIPSNAP3A, ANAPC5, DIO1, MPLKIP, LIN37, PBDC1, MRPL36, SEC11A, VWDE,
OXA1L, CCNG1, ATP6V0E1, GET4, ASPN, CPTP, CYB5R2, CDK2AP2, SZRD1, MYCBP, HEXA, SRP19, PPP2CB, DNPH1, MRPS30, BANF1, COQ9, FRS3, PRELID3B, H3-3A, INSIG1, CD59, TXNDC17, TRAF6, ZNF703,
GMDS, GTPBP10, DCN, REEP5, ZCCHC7, CRELD2, DTYMK, POLR2F, ERGIC3, NDUFA5, PSMD7, TMX1, AURKAIP1, IFI30, MRPL27, CAV1, PSME2, SIGMAR1, UAP1, MED20, MMGT1, UXT, LYZ, TOMM7, SEC61B,
LIN52, DAP3, ATP5MGL, DNAJC2, OIP5, DDX12P, SNRPD1, ZUP1, CCDC12, MEIS3P2, FLAD1, SRFBP1, PSMD8, RNF25, GTF2H5, SNRNP48, CCNB3, ATP5F1D, OSTF1, NAXE, SRSF9, MRPL28, MRPS35, TK2, STX18,
CYBB, TBCA, DRAP1, TUFM, SURF1, NSRP1, ACP6, COQ10B, BLCAP, UBE2E2, GM2A, MRPS24, GLO1, RNF170, UBE2G2, VEGFD, NET1, RFC2, SLC25A33, TP53INP2, ATXN2L, MAFF, ZBTB20, DPM1, CRYL1,
SFXN4, MTHFD2, DDT, POLA2, GORAB, HSPB1, CYP24A1, NDUFA2, NFATC2IP, UNC50, SRP9, COX6B1, LAMTOR5, DCUN1D1, RBMX2, UCP2, SPG21, SLC25A11, BRMS1, PRMT3, SNRPB2, POMP, STYX, CDV3, DPH3P1,
CAV2, MCU, CCDC137, LAMP2, MIMS2, RILPL2, LMO2, TRAM1, CKB, CCDC32, MRPL39, TMEM177, SLC25A14, NENF, HINT1, NAA11, FXN, NDUFS5, ZSWIM7, SH3BGRL3, FAM3C, FDX2, AK4P3, GLRX5, NDUFS2,
VMA22, MBOAT7, PPIL3, PSME1, SF1, ILF2, BCAT1, THYN1, EXOSC1, ANKRD37, CLN8, UBE2D2, AGTR2, HBZ, ELK3, IFITM3, NDUFV2, ERG, TTC32, PPP6C, SNAPC5, TMED3, ARPC4, CCNYL2, SNRPA1,
ZPR1, MRPS10, POLB, UQCRH, LRRC59, RNMT, PPAT, AURKB, NDUFA6, COMMD8, SNRPG

Gene set: PMC6078963-41467 2018 5311 MOESM5 ESM.xlsx-48h OE DOWN Vs ATAC-Genes
Study: PMC6078963
